GO term: histone H3K27 monomethyltransferase activity
Species: Drosophila melanogaster
Database: Gene Ontology annotations
Description: Catalysis of the reaction: L-lysyl27-[histone H3] + S-adenosyl-L-methionine = H+ + N6-methyl-L-lysyl27-[histone H3] + S-adenosyl-L-homocysteine. This reaction is the addition of a single methyl group to the unmethylated lysine residue at position 27 of histone H3, producing histone H3K27me.
Identifier: GO:0140953
Synonyms: histone H3-K27 monomethylase activity; histone H3K27 monomethylase activity; histone lysine N-monomethyltransferase activity (H3-K27 specific)
Parent terms: is a histone H3K27 methyltransferase activity
Aspect: molecular function
Evidence codes: IDA direct assay; IEA electronic annotation

Genes annotated directly (1):
- G9a (G9a): enables, IDA PMID:16963494; IEA
